# beak morphogenesis

Organism: Gallus gallus
Source: Gene Ontology annotations
Aspect: biological process
Evidence codes: IDA direct assay; IMP mutant phenotype

The process in which the anatomical structures of the beak are generated and organized. The avian beak is an external anatomical structure, in the head region, that is adapted for feeding self and young, catching prey, probing, etc. It encompasses, but is not restricted to, the maxilla, mandible, maxillary rhamphotheca, mandibular rhamphotheca, nostril, nasal fossa, nasal bones, egg tooth and rictus.

Genes annotated directly (2):
- RARB (retinoic acid receptor beta): involved in, IDA PMID:1652423
- BMP4 (bone morphogenetic protein 4): involved in, IMP PMID:15353803

Identifier: GO:0071729
Parent terms: is a anatomical structure morphogenesis; part of beak development
Child terms with annotated genes: beak formation (1)
